Organism: Homo sapiens
Source: Gene Ontology annotations
Aspect: molecular function
Evidence codes: IBA biological aspect of ancestor; IDA direct assay; IEA electronic annotation

Genes annotated directly (3):
- OSMR: contributes to, IDA PMID:8999038; IDA (part of oncostatin-M-mediated signaling pathway; occurs in plasma membrane; has input JAK2; has input JAK1; directly positively regulates protein tyrosine kinase activity) PMID:9188471; IBA
- IL6ST (interleukin 6 cytokine family signal transducer): contributes to, IDA PMID:8999038; IDA (part of cytokine-mediated signaling pathway; has input JAK2; has input JAK1; directly positively regulates protein tyrosine kinase activity) PMID:9030543; IDA (part of oncostatin-M-mediated signaling pathway; occurs in plasma membrane; has input JAK2; has input JAK1; directly positively regulates protein tyrosine kinase activity) PMID:9188471 | enables, IDA PMID:10997905; IDA PMID:39532904; IEA
- LIFR: contributes to, IDA PMID:8999038; IDA (part of cytokine-mediated signaling pathway; has input JAK2; has input JAK1; directly positively regulates protein tyrosine kinase activity) PMID:9030543; IBA | enables, IDA PMID:10997905; IDA PMID:39532904

GO term: oncostatin-M receptor activity
Combining with oncostatin-M and transmitting the signal from one side of the membrane to the other to initiate a change in cell activity.
Identifier: GO:0004924
Parent terms: is a cytokine receptor activity
